Organism: Homo sapiens
Source: Enrichr library ChEA 2022
Set type: target genes near binding peaks of a transcription factor in ChIP experiments
Resource: https://maayanlab.cloud/chea3/

Genes (1594):
KCNAB2 FAM177B IRF2BP2 CC2D1B FCGR2A LPGAT1 CACHD1 RPL11 CAMK1G IVNS1ABP TNFRSF18 GTF3C3 GREM2 CHRNB2 CCDC18 AADACL3 GALE SCN10A FOXJ3 HES2 CELF3 PARD3B CLSPN GRIK3 KCNF1
GJA5 NBPF1 PEX10 BCAN IFI44 NUDC BCL2L11 ST6GALNAC3 ATOH8 SERPINC1 MSH4 KIF2C ZNF697 FGGY CLIP4 LIN9 NUP133 KIFAP3 DPT SATB2 PAFAH2 STIL COG2 CFAP144 S1PR1
ACTN2 EBNA1BP2 HMGN2 QPCT AHCYL1 ISG15 HCRTR1 FCRL2 HS1BP3 TGFA ANTXR1 CRNN GNG4 CD160 PADI6 EXTL1 CHML MSTO1 DMRTB1 APCS ARTN STX6 HAAO DFFA F3
MAL ARHGEF2 OR10R2 C1QB MCOLN2 RC3H1 CLCNKB WNT4 CENPL ARHGEF10L CD2 INSRR ZRANB3 ALDH9A1 CFHR3 FBLN7 TMED5 ZBTB48 TMEM53 DAP3 GPR25 COL11A1 ACAP3 MAPKAPK2 TLK1
MMADHC AKR7A3 BEND5 COL4A4 LCLAT1 KIF26B ABCG8 SYT2 GPR61 TET3 AIDA ARID4B NPPB SNRNP40 RALGPS2 GJA4 NPAS2 ATP1A1 PARS2 KIF14 LAMC2 HPCAL1 OR10J1 SDHB BCL9
TFPI AIM2 SETDB1 DEGS1 UBE2E3 KDM5B SLC19A2 TARDBP CEP170 CCDC17 TAL1 RNF144A INPP5D SLC2A5 DNAJC11 TRAPPC3 ALK PTGFRN SLC35A3 UBXN10 PTPRC LZIC RGS4 SLC6A9 DDX18
FAM89A TTC32 DAB1 SDHC EHD3 INTS3 MRPS5 NBPF6 KIAA0319L GORAB IL6R CALM2 ID2 RCSD1 PMVK PPP2R5A ASXL2 EPHA4 CNIH3 TAS1R2 TRIT1 SYT6 DGUOK MAEL POLE4
CD164L2 MARK1 SMC6 STEAP3 POGK ERMAP MAP4K3 ST7L TNN DNAJC6 UQCRH SPTBN1 INPP5B CDC42EP3 PRKCE ADAR PARP1 KLF7 SLC26A9 SLC2A1 NSL1 HEATR5B PER3 HNRNPU TAF1B
CDK11A NPL LDLRAD1 MUL1 SPOCD1 OMA1 FAM76A CAPN9 ARHGEF3 SPATA21 FAF1 ACYP2 UCHL5 HOOK1 B3GALNT2 MRPS9 TMEM39B DHRS9 MNDA MERTK ITGB1BP1 GON4L TRIM11 RGS8 ANKRD44
SRM FRG2C MFN2 KLHL21 TMCO2 ZDHHC18 ATP1A4 CAMK2N1 UBR4 AADACL4 MYOC KCNIP3 ARHGEF4 KIF1B POU2F1 GYPC IVL SIPA1L2 PARL GPR157 CELA3B PRDM2 CR1 GPR52 TNFRSF14
RRP15 GBP2 WNT2B OLFML2B RNF186 OTOS LRP2 ZNF691 MRTO4 TRIM42 DUSP23 PLA2G2D IL19 CLIC4 SLC25A34 DPP4 CACNA1S SORT1 SRD5A2 ABCG2 OLFML3 CD58 LIMCH1 FCRL3 EGR4
ADAM30 PSMB2 FMOD CCDC28B GLI2 DNAJC8 SYDE2 PIGV PPT1 INHBB TTC27 UROD PIGK CMPK1 ITPKB TSEN15 PRAMEF1 TNFRSF1B TMEM52 ENO1 TP73 DENND1B THRAP3 PSMA5 CAPN8
SCYL3 FHAD1 DCAF6 DEPDC1 TMCO1 NFYC MEGF6 GFI1 FCRL4 ZBTB8B DBT PLCH2 MAGI3 COX7A2L CHL1 S100PBP KDM4A AMY1C ZNF683 PRKAA2 OSBPL9 MAD2L2 S100A10 PLB1 ATAD3C
LEPROT TNFRSF4 CNIH4 PTPRF IL1R1 MTF2 TRIM45 RAB1A LRRFIP2 DFFB ADI1 PHF13 DTNB CD247 TGFBR3 NTNG1 TMEM82 UBIAD1 CASP9 BTG2 GFPT1 CD28 SPSB1 FAM78B ITGA6
SNX27 RIMKLA DDOST CHD1L MYT1L PLA2G2A EVI5 TSHB NECAP2 PEX14 RBBP4 ST3GAL3 S100A6 KLHL20 HRNR TSPYL6 TTLL7 SEMA6C BTF3L4 SLC6A1 MMEL1 PARK7 UBE2T RPTN PADI2
MAP7D1 DHRS3 ACTA1 RPL31 YTHDF2 ANKRD35 KMO PSMB4 CORT MYO3B GATAD2B COL16A1 FAM43B GNB1 FBXO42 LPIN1 TSLIG1 FOXD2 TMEM17 DNAH14 DISP1 ZRANB2 SCP2 ZFYVE9 TSGA10
ANGPTL1 DYSF HADHB ZNF436 MATN1 SESN2 TACSTD2 FAM131C CRYZ YWHAQ RWDD3 AKR1A1 GOLPH3L LYPLA2 VAV3 TSSK3 NRXN1 ACTL8 CR2 ZNF326 ATL2 CDK11B RNF115 ZNF362 SLC27A3
SPTA1 IL23R RAB3B PIK3C2B TTLL10 HS2ST1 BIN1 CAPZB ZMPSTE24 AKNAD1 PLEKHG5 FLNB EML6 TRAF3IP3 FRRS1 RABGAP1L RGS12 SYT11 RPRD2 MCOLN3 AK5 SH3YL1 OSR1 TDRD5 RHOC
TINAGL1 PUM2 RFX8 TMEM50A USP24 ENAH INTS7 SLC35F3 ADRA2C QSOX1 HK2 RLF SLC44A3 CSF1 JUN MRPL20 SH2D5 SLC5A9 KBTBD12 LRRC47 PHGDH GLIS1 KDM3A MAST2 GORASP2
WDTC1 ADD2 DDX1 FAM151A KCNQ4 KPNA6 RBP7 SLC44A5 FAM110C PCCB ATP6V1G3 RPE65 TYW3 PHACTR4 BATF3 SLC5A7 SLC1A4 ARHGEF19 GABRD VAMP4 NPHP4 MYCN PTP4A2 ARHGAP25 SERTAD2
H6PD S100A7 ACADM SDF4 SCMH1 HMGB4 PSEN2 EPC2 SMPDL3B SRP9 ZNF385D CYP1B1 RHBDL2 MED18 CACNA1E GPR88 RTN4 EHBP1 CTH SRRM1 ATP2B4 TMCO4 ATP8B2 PRKCZ SLC20A1
HPCA PKN2 HNRNPCL1 TTC4 PDE1A ACOT7 EXTL2 CDKL4 TACR1 BMP8A FBXO2 SELE PTPRU ACOT11 KIF17 MPL VAMP3 ARF1 NR5A2 LHCGR ZYG11B NMNAT1 ADCY10 PAPPA2 ABHD5
ATP13A2 MTOR MBOAT2 COMMD1 DDAH1 LPAR3 NTSR2 PLEKHA6 PDK1 LDLRAP1 AKR7L SLC22A15 DHX9 GPR161 EPAS1 ETNK2 CYP4B1 CAMTA1 CRABP2 FOXI3 FASLG RBM15 CRIM1 PPP1R12B SERINC2
RPS6KC1 VPS45 EFR3B VSNL1 CFHR5 IL10 EFHD2 ZNF638 CYP4A22 MGST3 LRRC8B EPHA2 BMP8B PROM2 ATAD2B GLMN SOX11 RASSF5 DHCR24 GNG5 TMEFF2 RGS7 AGTRAP EMX1 HLX
LRP1B TNFSF18 MEAF6 GCA FBXO28 ABCB10 FEZ2 XCL1 LRRC7 BCAR3 TOR1AIP1 NRP2 ITSN2 ESPN EXOC8 KIAA0040 C1QC LAMC1 UTS2 GSK3B PLA2G2C PHTF1 MACF1 DTL USP33
ZMYND12 ZNF2 IL22RA1 PAX7 LRRN1 TMCC2 CDC42 EML4 AFF3 FCER1A DSTYK HSD3B1 UBE2Q1 MTHFR TPR ATF3 PADI4 RGS13 ZCCHC17 NRAS RHCE UGP2 PDE4DIP CD101 ACBD3
FAM163A CEP350 ZYG11A UBE2J2 RGPD3 PTGFR KCNK2 GBP5 PIK3R3 NME7 HMGCS2 PTPN14 DHDDS GDF7 SLC30A6 PLEKHO1 SLFNL1 PPIH ARID1A UBR3 NUP210 NENF APOBEC4 CDV3 SRGAP2
CARTPT MXRA8 THAP3 CD53 WASF2 STX12 ATPAF1 IFI44L ATF6 AGL VWA3B NID1 ANP32E FLVCR1 NOTCH2 SLAMF9 ITLN2 TMEM125 USP1 ADORA3 ZNF804A TRIM67 KLHL17 MMP23B LONRF2
LRRN2 DCAF17 GTF2A1L CNR2 RNF207 B3GALT2 FAM161A PROK2 MAP4K4 CPT2 SLAMF7 CCDC74A PHC2 IQSEC1 SYNC ROR1 SH3BP5L THEM5 DDX20 KLHL27 ZMYM4 BCL10 IGSF21 THNSL2 CYP26B1
PRAMEF2 ZEB2 KYNU NUP210L ABCA4 SGIP1 ZBTB40 ZNF281 B3GNT2 SPATA17 LRRC8C KCNC4 FUBP1 ZNF687 KCNT2 BCAS2 KCNA2 HHAT YBX1 MYOM3 SPEN RAB3GAP2 RUMY2 CTBS RIT1
GPR153 GBP7 IFFO2 SRGAP3 FBLIM1 AGTR1 MUTYH ESRRG PRAMEF11 LTBP1 SDC3 IL12RB2 HES4 NBPF4 LYST DDI2 CEPT1 FABP3 PTBP2 KIF1A MFAP2 ARHGEF11 RNPC3 EDAR SLC16A1
MGAT5 EXOG YY1AP1 SH3BGRL3 CD34 RCC1 SOAT1 CTRC ANGPTL3 ADAM23 ACBD6 RGSL1 CKAP2L EPS15 SNTG2 EPHA6 LRRC39 MAP3K6 DDR2 HFM1 KLHL29 GMEB1 RGS21 PRKACB SPAST
HIVEP3 XCL2 MAGOH DOCK7 STK39 SOS1 CFH LHX4 WNT3A TMEM61 AKIRIN1 PELI1 KCNH1 ST6GAL1 TRIM62 RER1 LAPTM5 LYPLAL1 MIB2 KHDRBS1 HMGCL MRPL35 CACYBP E2F2 RAB4A
DMAP1 CCNL2 MYO7B CCDC24 CYP4Z1 RPAP2 HTR6 FNBP1L CENPO ASAP2 EDARADD PLXNA2 MTF1 NGF PPCS GPR39 KCNA3 BEST4 OR6N2 TRNP1 RNF187 NCAPH MAP2 REL GJA8
MSH2 GPR137B AGMAT JAK1 BMP10 TNS1 DRC8 AHDC1 TOR1AIP2 POLR1A SERTAD4 INSL5 UXS1 UHMK1 NSUN4 ZNHIT6 REG3G TPRG1L RPS27 F5 KCNA10 RGS5 EIF2B3 MIXL1 RAPGEF4
FCRL5 KIF21B ZNF648 XKR8 SSX2IP SLC9A1 BARHL2 GBP3 CRB1 DRAM2 HS6ST1 POU3F1 SDCCAG8 PLEKHN1 IL20 RIMS3 PINK1 INPP4A FLG R3HDM1 RGS2 HAO2 ZNF593 CACNB4 CLCA4
KCND3 ROCK2 TAS1R3 SLC9A4 TCEA3 SH3BP4 TEKT2 IER5 RHD RBMXL1 PABPC4 CLSTN1 DNM3 FANCL CDCA7 LIN28A AGPS SDC1 SLC2A7 ZFP36L2 NCK2 SHE NOL9 PPIAL4D CASQ2
WDFY1 LMX1A DYNC1I2 F11R TBX19 ALPL SNX7 PDE4B CDKN2C PRRX1 UQCRHL ICMT GPA33 RNF220 TXLNA TMEM54 CLCC1 PPIE GALNT14 RNF19B MKNK1 OSCP1 ANGPTL7 RHOU CHRM3
ZC3H12A LRRIQ3 ARHGAP29 PUM1 B3GALT6 FAM167B HSD3B2 SLC6A17 CNST MORN1 MAP1LC3C EDEM3 HSD17B7 ID3 GBP6 REEP1 PLA2G4A TFCP2L1 MYSM1 HDAC1 SPATA6 CCDC85A NDUFS5 CDA SMAP2
ATP1B1 DNAJB4 GJB5 ATAD3A ETV5 TRNAU1AP RASAL2 OTUD3 TM2D1 DPP10 EN1 CLCA2 SLC30A2 IL36R CDCP2 VWA5B1 EXOC6B OTUD7B LY9 YPEL5 KCNK12 FAAH REG3A STMN1 PGD
RPL22 ALLC PRDM16 STK40 SPRR4 NCKAP5 TSPAN1 SLC35F5 SAMD13 TPO EPHA10 ORMDL1 FSHR ACMSD CYP4A11 ACP6 TTC13 TTC39A UBL4B TMEM222 TRIM33 SLC1A7 CNGA3 TNFSF4 KTI12
MEIS1 XPR1 RAB42 MAN1C1 GJB3 SP3 HES5 SLC30A10 SNRPE RBBP5 PLA2G2E CCDC30 IKBKE MRPL33 PPP1R15B DNASE2B C8B NR0B2 ITGB6 NEK7 LY75 LRPPRC PALMD EEFSEC CDC14A
VANGL1 RNF2 GPN2 BRDT BTBD19 ZSWIM5 RRAGC GPSM2 KLF17 WARS2 GTF2B SFXN5 RPF1 CAPN2 NASP EPCAM RXRG BTBD8 OPTC SYT14 CSRNP3 FMO3 AGT FGD5 THEM4
GNPAT CLCNKA SMYD2 GJA9 FOXN2 GBP4 CLCA1 NPHS2 JMJD4 CDCA8 TRIB2 NCDN KCNE4 CDC42BPA LGALS8 RAD18 ELOVL1 CHAC2 SPAG17 ZP4 FMN2 SFN LAPTM4A RBM43 IQGAP3
LRRC52 SASS6 PRDX1 F13B UCK2 DMBX1 LYPD1 TADA1 CYP2J2 HEYL PKP1 NBEAL1 IL1R2 AFTPH CELA2B PTGS2 MAPRE3 NOC2L SLC30A7 TCF7L1 IQCJ ILDR2 TESK2 ATG4C HIPK1
EIF3I FAM20B RPA2 ZSCAN20 RPE PRMT6 LYPD6B FNDC5 ZNF644 EXO1 UBE2U PDPN RAP1A TAS1R1 RPS6KA1 AKT3 LRRC42 PGAP1 BSND PIGC DIRAS3 PTGER3 MCFD2 GUCA2B EGLN1
DPH5 SEMA4F ALG14 MMACHC TPM3 ICA1L PBX1 HMCN1 C8A SPATA12 PEF1 ARHGEF16 MPZL1 AJAP1 THUMPD2 PADI3 SLC35D1 ANKRD13C ALG6 ZNF684 NBPF3 TLR2 STON1-GTF2A1L TARBP1 MYBPHL
CAPZA1 RD3 GOLT1A TSLIG3A ALDH4A1 PODN VTCN1 FBXO44 PLA2G5 UAP1 OXER1 DLGAP3 SEC22B CD244 TNNT2 PYHIN1 CLCN6 DCDC2B RASGRP3 PPP1CB TTN CITED4 SLC30A1 PRAMEF12 XDH
CD5L TBCE DNAJC16 CADM3 RHOB PGBD5 CATSPER4 SSU72 CYP4X1 ABCD3 LRRC8D MFSD2B NMNAT2 EDN2 LUZP1 TP53BP2 ODC1 UBXN11 NUAK2 FOXD3 MDM4 PRELP USP48 NAB1 PRPF38A
TBX15 MECR ELAVL4 OBSCN NT5C1B PTAFR HSPG2 ALDH1L1 SIX3 YRDC NEXN HPCAL4 PROX1 CD52 TMEM200B ACTRT2 ELF3 ZBED6 ECE1 CNN3 NFIA ALX3 TARS2 TMEM51 NIPAL3
SMYD3 ERI3 LELP1 DMRTA2 PTPN4 RSPO1 PTCH2 POU3F3 AGRN PLA2G2F ZBTB7B OR10Z1 KCNG3 LRRC41 PCSK9 KIAA1614 HES3 FAM178B DENND2C MFSD2A AAK1 STAM2 C4BPA AKR7A2 CTTNBP2NL
COL24A1 PNRC2 TMEM278 PPM1B ZMYM1 MDH1 CAP1 PAIP2B WDR64 STRN SLC8A1 HTR1D VPS13D SSBP3 NBL1 NKAIN1 PLOD1 MARCKSL1 SYF2 IFT70A HYI GRHL3 OPRD1 MRPL37 FBXO6
STK17B IL33R NFASC RNASEL PDIA6 SCNN1D CHI3L2 VANGL2 MIIP LBH CASZ1 WDR26 PNPT1 FH PAQR7 XPO1 SLAMF6 BSDC1 NBAS RBM34 OTX1 IFI16 MTR NCOA1 AGAP1
SYCP1 C1QA ZNF678 PSME4 EYA3 PRSS38 MOV10 SERBP1 TSN MTHFD2 AK2 ERRFI1 GPX7 RAD54L RDH14 DR1 PIK3CD GDAP2 KCNK1 SPRED2 PLD5 SUSD4 DISC1 ZBTB17 KLHDC7A
FOSL2 MANEAL ASPM HNRNPR LRIG2 EPHX4 SPP2 BCL11A ASAP3 RGS16 ATAD3B SPRR2G YIPF1 ZZZ3 PKDCC KNCN TNFRSF8 GLUL RERE PAPOLG NT5C1A WDR47 SCCPDH GRHL1 ZMYM6
CD84 CELA2A WDR75 EIF4G3 PRKAB2 SLC25A33 MEF2D GIPC2 KIF5C MIA3 NAV1 ACTR2 RAP1GAP AQP12A VRK2 NCF2 LSM10 SFT2D3 RPRM PXDN RCC2 KIAA2013 FUCA1 SLC6A6 PDZK1IP1
LMO4 CALML6 ECHDC2 CROCC TSPAN2 MSH6 ITGB3BP TNFRSF9 CCDC27 MCL1 CRBN RNF11 WDSUB1 RYR2 DVL1 SOX13 CMPK2 PRAMEF10 COL8A2 CD1D ARL8B HP1BP3 URB2 WIPF1 RGS1
LGR6 ARNT TGFB2 PANK4 TNFRSF25 TBC1D8 USH2A WDR3 MAN1A2 KCTD3 ASTN1 GREB1 DHX57 GBX2 EXOSC10 STXBP3 RYBP SEC16B IKZF2 LCE5A EEIG2 BAZ2B MSTN POGZ CENPF
GNG12 PRDX6 MBD5 GUCA2A NHSL3 TNP1 CRP CHRNA1 TMEM69 TLR5 DNALI1 NEK2 CD55 CLDN19 SYTL1 SLC6A11 CDC7 GPR37L1 NEGR1 SFPQ TFAP2E GPR3 PUSL1 RAVER2 PRG4
KDM1A NHLH2 EPB41 TMEM185B NADK CHN1 GJB4 CTSK TTF2 BIRC6 RGS18 L1TD1 TMEM201 ETV3 SNIP1 HNRNPA3 ODF2L QTMAN HSPB7 CAPN13 TAF12 ZAP70 SIX2 CUL3 DPYD
TMEM163 EPHA8 AGBL4 RUNX3 CELSR2 NPPA PGM1 PIK3CB PLEKHM2 LHX8 TIE1 IFI6 PROK1 CSF3R PDIK1L KANK4 UBE4B VCAM1 DPYSL5 PADI1 SH3GLB1 VWA1 SAMD11 EPS8L3 ABL2
HDAC4 GNL2 CA6 MIER1 CELA3A GALNT2 POMC CNTN2 WNT9A S100A11 SKI DUSP10 ETAA1 UBE2E2 OR10J5 SULT1C3 SLC45A1 DNAJC10 ZBTB8A SHISA4 AURKAIP1 CSMD2 ZNF695 LRRC40 TANC1
FGR ASB17 CRYBG3 LRP8 FOXE3 RHBG ZC3H6 GADD45A FMO5 RCAN3 TRIM63 VIT OLFM3 SF3A3 RCOR3 ADCY3 PSRC1 APOB PPP1R8 TNNI3K CTNNBIP1 LCK CHD5 TNR NUF2
GCLM ST6GALNAC5 LHX9 SMG7 MASP2 PIGM COL9A2 PTPN22 SLC25A24 CREG1 TMEM18 KCNN3 FAM168B MGAT4A USP13 LDLRAD2 WLS EPHB2 LBR

Set: CBX2 22325352 ChIP-Seq 293T-Rex Human
Study: PMID:22325352
